hsa-miR-4269
Homo sapiens, Harmonizome dataset TargetScan Predicted Nonconserved microRNA Targets

Link: http://www.targetscan.org/cgi-bin/targetscan/vert_70/targetscan.cgi?mirg=hsa-miR-4269
Set type: microRNA
Association: target gene-microRNA associations predicted using nonconserved miRNA seed sequences
Measurement: association by computational motif search

Genes (461):
TRIM23, POLE3, ARSA, SPINT3, TUSC1, KRTAP3-3, KL, MTHFSD, BTK, NPM3, PDXDC1, GALNT4, HEBP1, CYP3A4, AFG2B, CCL16, NWD1, CPT1A, ACCS, POC1B-GALNT4, GARIN6, CDK1, RBBP9, SFXN1, MAPKAPK3,
INVS, GYPE, IRF6, PEX11B, REEP3, SLC52A1, PPIF, ODF2, TPRG1, CLCN3, KCNA3, SH3BGR, PEX13, PPARD, RIOK2, CYB561D1, SUCLG1, FAM120B, FAT1, FASLG, GCNT4, P2RY2, GTPBP8, DSG1, GMIP,
STAB2, EP400, CPNE3, REEP6, SIGLEC12, URGCP, PCYOX1L, STK10, PML, RNASE12, DNTTIP1, DHX33, ZFYVE16, ZNF324B, SNX10, GSS, AMPD3, PRSS23, PPM1B, CASQ2, SLC23A2, CENPN, GREM1, SAMD8, FCRL3,
TFF3, TTN, TBC1D28, TNRC6C, MDN1, ZC4H2, SIGLECL1, MTRFR, GPR146, C9orf72, C11orf58, ADPRHL1, NEK11, ABCC12, LINC02915, CMTM6, IFIT2, ZNF3, TPX2, ELF4, POLR2J, SERINC5, AHSG, KCNMB1, SLC8A3,
EVPL, CHAF1B, ZSCAN22, TMEM18, SP7, ZNF510, USP12, TK2, CPSF4, COG6, CACNB1, ARHGEF15, MSN, ANKS6, WARS2, NAGA, DZIP1L, PTGER3, TMEM53, MROH1, PXDN, ADAT1, ADGRF2P, EREG, ICOSLG,
KIF16B, SH3GLB2, TMEM97, THRA, CKS2, SERPINH1, PLOD3, ABLIM3, PNPLA5, AP1B1, CA5B, LY6E, SUV39H2, PDE4C, ITGA10, ARHGAP28, DTNA, NHLRC4, IL10RB, MCC, GPR26, GSTA3, NUDT16L1, HAL, SMIM17,
ZBED8L, TENT2, LYRM9, GSTA1, SERPINI2, SUCO, SS18, MED22, WDFY3, PLXNA4, PPP1R13B, PDCD2, CDC20B, IL22RA1, PCDH20, ZNF365, ZNF157, NR3C1, SLC6A17, KCNJ11, PCLO, SCARB2, PIK3C2B, CYB5D2, SPATA2L,
ATAD3C, CDK5, PTPN11, RTL8A, CREBZF, USP47, NAIP, FAM161B, ORAI3, TSPAN15, SUPT3H, GSTA2, KCNK10, SLC29A4, CARD14, PIK3R5, SLC12A4, PBOV1, SPATS2, CYBC1, CETN3, MIEF2, EXOSC2, ATP6AP2, RSPO3,
TARDBP, CD164L2, SPRN, DEFB119, ANXA11, MYORG, PRKN, PTGDR2, GFRA2, OPRM1, FAM162A, PUS7L, PAX7, PCDHB4, ZNF354A, POLR1G, POLR2E, NR1I2, GINS4, STC1, NUDT13, NUDCD3, WNT8A, SAP18, CPNE8,
AK9, CFAP65, CRISPLD2, THY1, GGH, NAXD, HOOK3, ENOX2, TCN2, GEMIN8, HS3ST5, KRABD2, RAB39B, PDE7A, SMIM14, FCHSD1, KDM1A, SPRING1, TRIM51, ZNF566, FAT2, STX1B, BTN3A2, VAX1, TPST1,
PLEKHA3, P2RX7, NCAPG2, CLDN19, NAP1L2, RCCD1, RPP30, HEATR1, ADIPOR2, TMPRSS11D, SLC33A2, C1QTNF7, RIF1, MRPL17, PCDHB12, PTPRO, IFITM5, HIF1AN, SLC52A3, CETN2, GALNS, MBNL3, PGAP1, ZNF564, SEC31B,
TOGARAM1, CCDC86, IGDCC4, CX3CR1, SCARB1, PPT2, TPRX1, CPAMD8, SELENON, PM20D2, VDR, RNPS1, SGPP1, MRPS26, ITGAL, CRBN, LMOD1, WEE2, DSC2, ZNF587, ALCAM, ZBTB8B, DCAF10, SMARCA2, FSHB,
UQCC1, ACOT11, SLC9A9, RSBN1, TRIM14, DPH5, WDR11, LSG1, JPH3, TRIM37, AHCY, C11orf21, HDDC2, TUBGCP4, WASF2, HDIP1, ZNF326, RAPGEF5, SEC22A, EFCAB14, TTC31, PIK3CG, GLRX5, PARP3, DENR,
THBD, DECR2, FAM219B, LRFN1, RTN4IP1, ASPH, GOSR2, C12orf76, ERAP1, C19orf12, AIRE, WSCD2, SLC4A5, IFITM10, MTRNR2L4, AK2, ARTN, DUSP18, METTL4, HBM, FZD5, AEN, RCHY1, HVCN1, TMEM176A,
FLT4, PCP4L1, SP100, GNA12, KIF6, BCL2, IL12RB1, GAS2, SHISA4, SPRR2B, HNRNPUL1, CARMIL3, MDH1B, SEL1L3, B3GNT3, TMEM185B, SCTR, SALL2, SIGLEC8, DCLK1, KCND3, EPHX3, GSTM2, ZNF202, NOL12,
EXOG, CLHC1, TUBB1, C17orf107, TMEM179B, ZBED1, RPP14, AMACR, CD83, CCNL2, SERPINE1, TBXAS1, ITPRID1, IL5RA, CES4A, SAMHD1, UPK1B, TCHP, ARID5A, B3GNT6, LDLRAP1, XKR8, ADCY3, LILRB1, ZNF714,
CLOCK, FUT5, ABT1, PRX, NCAPH, ZSCAN30, ERICH4, ZNF772, LUC7L, DGCR8, KIF21B, PIGH, RHOBTB2, KNDC1, OCIAD1, PCDHB10, STK16, DLX3, IKBKB, DPF3, GAR1, NDE1, RASGRF1, RUSC2, KCTD20,
DPPA4, FANCD2, CCDC97, TPRG1L, CDIN1, JMJD7-PLA2G4B, ZNF517, GCNT2, FAM218A, FAM227A, OIP5, RAB43, UCK2, EMCN, ZNF749, GPR83, PLA2G4B, TNFRSF9, NELFE, ZNF155, ADAMTS16, ATXN7L3B, TMTC3, MAN2A2, MARCHF5,
FAHD1, TRIM67, PCYT1B, KIF1A, TEX261, TMEM79, CLRN1, FIBP, METTL6, SLC49A4, PGR
